# hsa-miR-1294

Organism: Homo sapiens
Source: Harmonizome dataset TargetScan Predicted Conserved microRNA Targets
Set type: microRNA
Association: target gene-microRNA associations predicted using conserved miRNA seed sequences
Measurement: association by computational motif search

microRNA 1294. microRNAs (miRNAs) are short (20-24 nt) non-coding RNAs that are involved in post-transcriptional regulation of gene expression in multicellular organisms by affecting both the stability and translation of mRNAs. miRNAs are transcribed by RNA polymerase II as part of capped and polyadenylated primary transcripts (pri-miRNAs) that can be either protein-coding or non-coding. The primary transcript is cleaved by the Drosha ribonuclease III enzyme to produce an approximately 70-nt stem-loop precursor miRNA (pre-miRNA), which is further cleaved by the cytoplasmic Dicer ribonuclease to generate the mature miRNA and antisense miRNA star (miRNA*) products. The mature miRNA is incorporated into a RNA-induced silencing complex (RISC), which recognizes target mRNAs through imperfect base pairing with the miRNA and most commonly results in translational inhibition or destabilization of the target mRNA. The RefSeq represents the predicted microRNA stem-loop. [provided by RefSeq, Sep 2009] (NCBI Entrez Gene Database, 100302181)

Genes (293):
IGSF1 DVL3 SPTSSB STARD3NL TOMM70 MYC THRSP EIF1 DORIP1 SERF2 TRMT13 UFM1 GEMIN7 CCNF ZNF197 LCOR SEC24A USP12 SUCLG2 C8orf58 MSR1 YOD1 CLSTN2 HOXA4 COL4A6
TRPM7 SNX6 ZBTB34 STYX BRWD1 PPIL2 KCTD21 RNF170 MACO1 CELF2 LSM11 CYB561D1 SEC24C TCF7L1 PALD1 MEAF6 MIB1 TSTD2 LINGO1 KIAA1671 RCN2 KLHDC8B BBX DLGAP4 SEC14L1
TAF9B NTRK3 PRMT2IP FZD4 WIPI2 CD164 RBFOX2 ABHD2 FNDC3B CLCN5 KCNQ4 ZNF689 XK CCKBR KLHL15 NPEPL1 CXCL8 PRMT6 AMBRA1 KCNA7 NEFM FARP1 MGA UBE2J1 TEAD2
PIM1 RBFOX3 TGFBR1 CARM1 AQP11 ADRB3 SARM1 GXYLT1 TRIM2 KCTD17 ZNF644 DDI2 CNTRL CNTF IMPG2 FHIP2B CCNJL MDGA2 LUC7L3 CDHR1 ZNF200 GPX6 TENM2 TAT LIN52
SULF2 RGS3 COL4A1 PARM1 AGO1 TRIB1 HAS2 SF1 MYH9 ZFAND3 SPATA18 ZNF879 UNC80 PIP4K2C RDX DAZAP2 TMEM26 CCDC88A FUT4 SAMD4B CGGBP1 OSBPL6 CTNS PRKAA2 MYCL
FAXC EDN1 PLS1 EFHD2 PITPNM2 PEX11B TEAD1 LIMD1 NOL4L FAM117B PLXNC1 INPP5A RAB3GAP2 SURF4 SCN3B B3GNT1 PALM2AKAP2 PDE4D TMEM121B ARHGAP28 CDC34 GPAT4 GDAP2 N4BP2L2 OBSCN
PDPR RUFY2 COMMD2 ACAP3 SESTD1 DMD EXT1 IL13 PAPPA FIGN XPO5 MTHFD2 IRAG1 PTPRB STK35 KLF12 SPTBN4 PCGF5 RAVER2 GPRC5A TRIL SLC7A6 CRB2 PHF1 SPACDR
FRMD4A SLC22A23 ANKRD49 CCDC71L AHR MYCBP LCN6 GALNT16 PURB PPARA GCNT2 PXMP4 CLDN1 CUX1 ZNHIT6 NCOR1 GARRE1 PRKAG1 FAM120C MAPK1IP1L KCNK4 DUSP7 MTPN CFL2 PPFIA3
ZNF784 RGS6 MIEF1 GIT1 CA7 HIC2 STEAP3 AGO4 TRABD BAHD1 PPFIBP2 CREBZF IGF1R GABBR2 KCMF1 OSM ANKRD13A LMX1A BNC2 E2F2 ZSWIM4 ANKRD28 MAPK9 CD276 DNAJC18
NTN1 MTOR KIAA0930 CACNB3 NFIB TXLNG HPCAL4 GLI3 ZNF385A EIF2S2 RBMS2 ADCY2 LYPLA2 CCND2 LMOD1 VANGL2 ASPHD2 GRB10 DYRK1A C1GALT1 SMG6 IPO9 MTDH ATG9A SEMA4G
ZNF282 TMOD2 KIAA0040 IKZF4 TP53INP1 PLXNB2 FZD3 SHANK3 SLC6A9 PGM2L1 ONECUT2 ICMT CADM3 HS2ST1 CBL AREL1 FBXO45 MLEC TTYH3 SCN4B SLC12A5 CHIC1 PRRX1 MAP3K13 C2orf68
REPS2 TSHZ2 NUFIP2 SEMA3D METTL8 CBX5 EIF4EBP2 ARK2C RPS6KA6 EGR3 KMT2D ZBTB39 IGF2BP1 NAV1 NDST1 ANKRD52 BCL2L2 FMNL3

Link: http://www.targetscan.org/cgi-bin/targetscan/vert_70/targetscan.cgi?mirg=hsa-miR-1294
